Gene set: Mouse 329 L6 CT CTX
Species: Mus musculus
Database: Enrichr library Allen Brain Atlas 10x scRNA 2021
Set type: marker genes of a cell type
Resource: https://portal.brain-map.org/

Up-regulated or higher (22):
Acin1, Asap2, Atf6, Bcl2l1, Brd9, Ccdc12, Gng12, Hnmt, Kcna1, Kcnk1, Lrrtm2, Ndst1, P4ha1, Pakap, Rell1, Rnf152, Rnf24, Scg3, Serinc2, Tet3, Tlcd4, Tmem196

Down-regulated or lower (7):
Dpp6 Epha6 Nav1 Lingo2 Tmem178b Cacna1b Srgap3
